Disease: respiratory allergy
Species: Homo sapiens
Database: Rat Genome Database disease ontology annotations
Description: An allergic disease that is located in the respiratory tract.
Identifier: DOID:0060496
Synonyms: airway allergy; airway hyper responsiveness; respiratory hypersensitivities; respiratory hypersensitivity
Parent terms: is a respiratory system disease; is a Immediate Hypersensitivity
Child terms with annotated genes: berylliosis (13); allergic bronchopulmonary aspergillosis (13); asthma (690); allergic rhinitis (131); extrinsic allergic alveolitis (34); Allergic Rhinosinusitis (1); Ige Responsiveness, Atopic (7); allergic asthma (58)
Further genes annotated only to more specific terms: 703
Evidence codes: EXP inferred from experiment; IAGP association of genotype and phenotype; IDA direct assay; ISO sequence orthology

Genes annotated directly (41):
- CCL11 (C-C motif chemokine ligand 11): EXP from CTD PMID:17085522
- CCL15 (C-C motif chemokine ligand 15): ISO from CTD PMID:17085522
- CCL23 (C-C motif chemokine ligand 23): ISO from CTD PMID:17085522
- CCL8 (C-C motif chemokine ligand 8): EXP from CTD PMID:17085522
- CCR3 (C-C motif chemokine receptor 3): EXP from CTD PMID:20022477
- CLDN4 (claudin 4): EXP from CTD PMID:30608172
- CLDN5 (claudin 5): EXP from CTD PMID:30608172
- CXCL1 (C-X-C motif chemokine ligand 1): EXP from CTD PMID:23056391
- CXCL5 (C-X-C motif chemokine ligand 5): ISO PMID:18417511
- CXCL6 (C-X-C motif chemokine ligand 6): ISO PMID:18417511
- CYSLTR1 (cysteinyl leukotriene receptor 1): sexual dimorphism, IAGP PMID:36034974
- F2RL1 (F2R like trypsin receptor 1): IDA PMID:20186875
- HRH1 (histamine receptor H1): EXP from CTD PMID:12095164
- HSPA5 (heat shock protein family A (Hsp70) member 5): EXP from CTD PMID:24211530
- IL10 (interleukin 10): ISO PMID:20583974
- IL13 (interleukin 13): ISO PMID:19564030 | susceptibility, IAGP PMID:18849614
- IL15 (interleukin 15): EXP from CTD PMID:18394133
- IL1A (interleukin 1 alpha): ISO PMID:12663678
- IL1B (interleukin 1 beta): ISO PMID:12663678
- IL1RN (interleukin 1 receptor antagonist): ISO PMID:12663678
- IL27 (interleukin 27): ISO PMID:20817868
- IL33 (interleukin 33): treatment, ISO PMID:25424936
- IL33R (interleukin 33 receptor): ISO PMID:25746970
- IL4 (interleukin 4): EXP from CTD PMID:18394133; ISO PMID:21343358
- IL6 (interleukin 6): EXP from CTD PMID:18394133
- MBL2 (mannose binding lectin 2): susceptibility, IAGP PMID:16487239
- MT1X (metallothionein 1X): ISO from CTD PMID:17085522
- MT2A (metallothionein 2A): ISO from CTD PMID:17085522
- NOS2 (nitric oxide synthase 2): ISO PMID:19800904 | treatment, ISO PMID:21983654
- NOS3 (nitric oxide synthase 3): IAGP PMID:18086269
- PTPN6 (protein tyrosine phosphatase non-receptor type 6): EXP from CTD PMID:18441283
- SERPINE1 (serpin family E member 1): EXP from CTD PMID:24211530
- SLC30A4 (solute carrier family 30 member 4): EXP from CTD PMID:17085522
- SLC39A1 (solute carrier family 39 member 1): EXP from CTD PMID:17085522
- SLC39A14 (solute carrier family 39 member 14): EXP from CTD PMID:17085522
- SLC39A4 (solute carrier family 39 member 4): EXP from CTD PMID:17085522
- TLR4 (toll like receptor 4): EXP from CTD PMID:10835634 | susceptibility, IAGP PMID:21704886
- TNF (tumor necrosis factor): EXP from CTD PMID:18394133
- TSLP (thymic stromal lymphopoietin): EXP from CTD PMID:28329851
- UPP1 (uridine phosphorylase 1): EXP from CTD PMID:24211530
- VEGFA (vascular endothelial growth factor A): EXP from CTD PMID:30608172
